Organism: Mus musculus
Source: MSigDB 2026.2.Mm, GO molecular function

Members (23):
Armt1, Asmt, Bcdin3d, Cmtr1, Cmtr2, Comt, Comtd1, Coq3, Fbl, Fbll1, Ftsj3, Henmt1, Icmt, Lcmt1, Lcmt2, Mepce, Mrm1, Mrm2, Mrm3, Pcmt1, Pcmtd1, Pcmtd2, Tomt

Gene list: GOMF_O_METHYLTRANSFERASE_ACTIVITY
O-methyltransferase activity
Exact source: GO:0008171
